Organism: Canis lupus familiaris
Source: Gene Ontology annotations
Aspect: biological process
Evidence codes: IBA biological aspect of ancestor; IEA electronic annotation

Genes annotated directly (1):
- TMEM201 (transmembrane protein 201): involved in, IBA; IEA

Genes annotated directly: involved in, IBA (4):
A0A8I3NQY1, ACTR1B, A0A8I3S0P8, ACTR1A

Further genes annotated to more specific terms (2):
SUN1, SUN2

GO term: nuclear migration along microtubule
The directed movement of the nucleus along microtubules within the cell, mediated by motor proteins.
Identifier: GO:0030473
Synonyms: microtubule cytoskeleton-dependent nuclear positioning; microtubule cytoskeleton-dependent nucleus positioning; microtubule-dependent nuclear positioning; microtubule-dependent nucleus positioning; microtubule-mediated nuclear migration; nuclear migration, microtubule-mediated
Parent terms: is a nuclear migration; is a organelle transport along microtubule
Child terms with annotated genes: nucleokinesis involved in cell motility in cerebral cortex radial glia guided migration (2)
